Organism: Sus scrofa
Source: Gene Ontology annotations
Aspect: molecular function
Evidence codes: IBA biological aspect of ancestor

Genes annotated directly (2):
- ALG9: enables, IBA
- PIGZ (phosphatidylinositol glycan anchor biosynthesis class Z (Gwada blood group)): enables, IBA

Further genes annotated to more specific terms (1):
ALG11

GO term: alpha-1,2-mannosyltransferase activity
Catalysis of the transfer of a mannose residue to an oligosaccharide, forming an alpha-(1->2) linkage.
Identifier: GO:0000026
Parent terms: is a mannosyltransferase activity
Child terms with annotated genes: GDP-Man:Man(3)GlcNAc(2)-PP-Dol alpha-1,2-mannosyltransferase activity (1)
